increased t-helper 1 cell number
Mus musculus (genes given as human orthologs), Harmonizome dataset MPO Gene-Phenotype Associations

greater number of the subset of the type of T-helper cell whose cytokine production favors cellular immune responses and delayed type hypersensitivity (Mammalian Phenotype Ontology, MP_0008086)

Link: http://www.informatics.jax.org/searches/Phat.cgi?id=MP:0008086
Set type: phenotype
Association: gene-phenotype associations from phenotyping studies of knockout mice
Measurement: association by various assays depending on phenotype

Genes (12):
- PDCD1 (programmed cell death 1)
- LGALS9B (galectin 9B)
- B2M (beta-2-microglobulin)
- ITGB2 (integrin subunit beta 2)
- UNC93B1 (unc-93B1 regulator of TLR signaling)
- VTCN1 (V-set domain containing T cell activation inhibitor 1)
- TAP1 (transporter 1, ATP binding cassette subfamily B member)
- REG3G (regenerating family member 3 gamma)
- IL9R (interleukin 9 receptor)
- NLRP3 (NLR family pyrin domain containing 3)
- TNFSF12 (TNF superfamily member 12)
- TGFB1 (transforming growth factor beta 1)
